# hypogynial tooth

Organism: Drosophila melanogaster
Source: Alliance of Genome Resources curated wild-type expression

Peg-like tooth on the outer surface of a hypogynial valve (McQueen et al., 2022). There are 11-17 on each side (McQueen et al., 2022). It is mono-innervated by a mechanosensory neuron (Shao et al., 2019).

Genes expressed here (1):
- Abd-B (Abdominal B): (adult stage, in situ reporter) PMID:16971094

Identifier: FBbt:00004466
Synonyms: external sensory bristle of the vaginal plate; gonopod thorn bristle; hypogynial conical peg; hypogynial hairlike sensillum; hypogynial peg sensillum; hypogynial peg-like bristle
Parent terms: is a hypogynial bristle
